GO term: positive regulation of abscisic acid-activated signaling pathway
Species: Arabidopsis thaliana
Database: Gene Ontology annotations
Description: Any process that activates or increases the frequency, rate or extent of abscisic acid (ABA) signaling.
Identifier: GO:0009789
Synonyms: positive regulation of abscisic acid mediated signalling; up regulation of abscisic acid mediated signaling; up-regulation of abscisic acid mediated signaling; upregulation of abscisic acid mediated signaling
Parent terms: is a regulation of abscisic acid-activated signaling pathway; is a positive regulation of signal transduction
Regulates: positively regulates abscisic acid-activated signaling pathway
Aspect: biological process
Evidence codes: IBA biological aspect of ancestor; IDA direct assay; IEA electronic annotation; IMP mutant phenotype; IPI physical interaction; ISS sequence or structural similarity

Genes annotated directly (50):
- AT5G43410 (Integrase-type DNA-binding superfamily protein): acts upstream of or within, IMP PMID:26635862 | involved in, IBA
- AIRP1 (RING/U-box superfamily protein): acts upstream of or within, IMP PMID:20884812 | involved in, IMP PMID:20884812
- CIP1 (COP1-interactive protein 1): involved in, IMP PMID:27372427
- RGLG1 (RING domain ligase1): acts upstream of or within, IMP PMID:30730075 | involved in, IMP PMID:17586653
- AT1G48590 (Calcium-dependent lipid-binding (CaLB domain) family protein): involved in, IMP PMID:25465408; IBA; IEA
- C2 (Calcium-dependent lipid-binding (CaLB domain) family protein): involved in, IMP PMID:25465408; IMP PMID:26719420; IBA; IEA
- AT2G15300 (Leucine-rich repeat protein kinase family protein): involved in, IBA
- OST1 (Protein kinase superfamily protein): involved in, IMP PMID:26443375
- RHA2A (RING-H2 finger A2A): acts upstream of or within, IMP PMID:19286935
- AT1G18470 (Transmembrane Fragile-X-F-associated protein): acts upstream of or within, IMP PMID:32757028
- RHA2B (RING-H2 finger protein 2B): involved in, IMP PMID:21478367
- CBP60G (Cam-binding protein 60-like G): involved in, IMP PMID:22466450
- AT1G12490 (F-box associated ubiquitination effector family protein): acts upstream of or within, IPI with MYBR1 PMID:28184867
- AIRP2 (RING/U-box superfamily protein): involved in, IMP PMID:21969385; IBA
- PKT3 (peroxisomal 3-ketoacyl-CoA thiolase 3): acts upstream of or within, IMP PMID:21257607
- AT5G37740 (Calcium-dependent lipid-binding (CaLB domain) family protein): involved in, IMP PMID:25465408; IBA; IEA
- AT1G67800 (Copine (Calcium-dependent phospholipid-binding protein) family): involved in, IMP PMID:27577789
- TTL1 (tetratricopetide-repeat thioredoxin-like 1): involved in, IMP PMID:16998088; IBA
- AT1G73580 (Calcium-dependent lipid-binding (CaLB domain) family protein): involved in, ISS; IBA; IEA
- AT3G17410 (Protein kinase superfamily protein): acts upstream of or within, IMP PMID:29928509
- ESE1 (Integrase-type DNA-binding superfamily protein): involved in, IBA
- GP ALPHA 1 (G protein alpha subunit 1): acts upstream of or within, IMP PMID:16614222
- EXO70B1 (exocyst subunit exo70 family protein B1): involved in, IMP PMID:27956469
- AT1G70790 (Calcium-dependent lipid-binding (CaLB domain) family protein): involved in, IMP PMID:25465408; IBA
- FUS3 (AP2/B3-like transcriptional factor family protein): involved in, IMP PMID:22902692
- PLDALPHA1 (phospholipase D alpha 1): acts upstream of or within, IMP PMID:16614222
- MYB101 (myb domain protein 101): acts upstream of or within, IMP PMID:17217461
- RCAR3 (regulatory components of ABA receptor 3): acts upstream of or within, IMP PMID:19889877
- NAC096 (NAC domain containing protein 96): involved in, IMP PMID:24285786
- EIN2 (NRAMP metal ion transporter family protein): acts upstream of or within, IMP PMID:10899978
- GHR1 (Leucine-rich receptor-like protein kinase family protein): involved in, IMP PMID:22730405; IBA
- AT4G34220 (Leucine-rich repeat protein kinase family protein): acts upstream of or within, IMP PMID:27923613 | involved in, IBA
- KIN10 (SNF1 kinase homolog 10): involved in, IMP PMID:22902692
- CPK4 (calcium-dependent protein kinase 4): acts upstream of or within, IMP PMID:17921317
- RCN1 (ARM repeat superfamily protein): acts upstream of or within, IMP PMID:12417706
- PLDDELTA (phospholipase D delta): acts upstream of or within, IMP PMID:22392280
- AT1G66360 (Calcium-dependent lipid-binding (CaLB domain) family protein): involved in, ISS; IBA; IEA
- YAK1 (YAK1-like protein 1): involved in, IMP PMID:27264339
- MYB33 (myb domain protein 33): acts upstream of or within, IMP PMID:17217461
- TTL2 (tetratricopetide-repeat thioredoxin-like 2): involved in, IBA
- CDPK2 (calcium-dependent protein kinase 2): acts upstream of or within, IMP PMID:17921317
- MAPKKK18 (mitogen-activated protein kinase kinase kinase 18): involved in, IMP PMID:25680457; IMP PMID:26443375
- LYK3 (protein kinase family protein / peptidoglycan-binding LysM domain-containing protein): acts upstream of or within, IMP PMID:24639336
- AT5G49470 (PAS domain-containing protein tyrosine kinase family protein): acts upstream of or within, IMP PMID:25324504
- SDIR1 (RING/U-box superfamily protein): acts upstream of or within, IMP PMID:17573536
- BGLU18 (beta glucosidase 18): involved in, IMP PMID:16990135
- HDA15 (histone deacetylase 15): involved in, IDA PMID:30979883
- AT1G67890 (PAS domain-containing protein tyrosine kinase family protein): acts upstream of or within, IMP PMID:25324504
- MYB96 (myb domain protein 96): involved in, IDA PMID:30979883
- AT5G47710 (Calcium-dependent lipid-binding (CaLB domain) family protein): involved in, ISS

Genes annotated directly: involved in, ISS; IBA (4):
AT1G23140 AT1G70810 AT2G01540 EHB1
